Organism: Homo sapiens
Source: Orphanet rare diseases and associated genes

Associated genes (1):
- FGFR2 (fibroblast growth factor receptor 2): disease-causing germline mutation(s) (gain of function), PMID:20301628 PMID:23593218 PMID:15282208

Disease: Apert syndrome
A frequent form of acrocephalosyndactyly, a group of inherited congenital malformation disorders, characterized by craniosynostosis, midface hypoplasia, and finger and toe anomalies and/or syndactyly.
Identifier: ORPHA:87
Parent terms: is a Syndromic craniosynostosis; is a Pierre Robin syndrome associated with bone disease; is a Multiple congenital anomalies/dysmorphic syndrome-intellectual disability; is a Genetic multiple congenital anomalies/dysmorphic syndrome-intellectual disability; is a Craniostenosis with strabismus; is a Craniofacial anomaly with cataract
